Gene list: G124
Species: Homo sapiens
Database: Harmonizome dataset Klijn et al., Nat. Biotechnol., 2015 Cell Line Gene Expression Profiles
Description: cell line derived from brain (Klijn et al., Nat. Biotechnol., 2015)
Set type: cell line
Association: gene-cell line associations by differential expression of gene across cell lines
Measurement: gene expression by RNA-seq

High expression (790):
AGPS, LEMD2, KCNIP4, HCN2, ECE1, LOC100128361, INAFM1, PRKAR2A, FRMD5, GALNT1, MTRF1L, ECHDC1, IGF1R, LAMA2, PLEKHG1, PACC1, TKT, FN3KRP, USP31, EML2, MICA, CENPP, SLC22A23, OPA3, FGFRL1,
CEND1, CEP55, ACOX3, PRC1-AS1, LDLRAD4, PABIR3, CLPTM1, EEA1, ZNF75D, SAE1, TRIM62, VPS8, UPRT, IP6K1, CCDC97, POMT2, CHST7, EFNB2, PRC1, NOL6, PRSS12, LIMS1, PDGFB, CC2D2B, SYBU,
CHN1, CENPW, VPS33A, ARHGEF4, CRACD, NEDD4, RPL23AP82, RNF4, NPLOC4, COL5A2, RAPH1, MTMR2, ANKS1B, RAB40B, ME1, DHFR, DMWD, ELOVL6, RAB4B-EGLN2, IKBKG, SHC4, ARIH2OS, ANXA2P2, DIP2B, FSIP1,
LYPD1, GSTM4, EGLN2, SLC35A4, CMC2, PTCHD3P1, VCF1, HACD3, QKI, WSB2, BPGM, NENF, RNF121, TACC1, EP400, NHSL1, LOC100131132, MRFAP1, HPSE, MID1, CCN2, PIPOX, TTC3P1, PMEPA1, ARHGDIA,
RNF20, ADGRV1, MRC2, MTCL1, ZNF436-AS1, ZNF436, CACHD1, PBK, INO80C, TMEM64, SMPD1, VLDLR, GPR39, CCDC102B, PFKFB3, MIR3655, RASGRF2, SEC14L1P1, RTL8B, PGRMC2, CCDC9, SAP30BP, GTSE1, PELI2, WASHC2A,
TPST1, ARHGAP21, NIPA2, TGFB1, AMIGO3, LOC100129518, AIFM2, PABIR2, PALLD, EMILIN2, NES, FAAP100, SLC25A16, MEIS2, LINC01023, TMT1A, GPAM, DLG5, IRAK1, ZBED11, GTF2F2, WDFY3, SLC38A12, B3GNT4, MAP3K7,
CTTNBP2NL, TMX3, DIABLO, LIMK1, OSTM1, PIN4P1, SLC25A18, COL7A1, CEMIP2, MFHAS1, CLIP3, ZGPAT, SLC25A5-AS1, KIF18B, SLAIN2, MAP3K4, TNIK, TULP4, RBM42, EID1, FUCA2, BICD1, C19orf47, CHMP6, CERT1,
TEX2, GGH, BST1, LOC100506596, MFSD11, RTL8C, AGO1, MARCKS, KLHL5, MAP4, IL11, COQ8B, ARFGEF1, PKNOX1, CLTC, ALKBH6, PDP1, OSR2, DBF4B, SH3PXD2B, STRN4, DTX2P1-UPK3BP1-PMS2P11, MTM1, GLIPR2, HNRNPUL1,
SCG2, SPRED3, EML2-AS1, NACC2, ENTPD7, LAMP2, RN7SL2, SLC2A8, PREX1, SYNJ2, LOC341056, MGAT5B, SNX12, AKAP13, FAM20B, GPR135, MAP1B, PANX2, FZR1, TASP1, MIR632, TBC1D1, MARCHF1, POMZP3, LOC100507131,
SEC13, SLC4A1AP, PLXND1, ZNF45, TACC3, FSTL3, GLIS3, STAG3L3, NPB, MFSD2A, NEDD9, ERCC2, NAPA-AS1, TTC39B, TEX28, LOC100133091, ADD1, OXSR1, HCCS, TMEM160, ERCC1, LARP1B, ACSL4, FLNA, MIR658,
ENO1-AS1, IPPK, DLG5-AS1, BCKDHB, CACNB4, DRP2, CEP131, ANKRD10-IT1, GLT8D2, RAB31, MIR1281, ENC1, CYTH2, CDK11A, ARL2-SNX15, TMSB4X, MXRA7, BUB1B, RN7SL1, COX11, UBE2S, AMOT, CCNA2, UAP1L1, ABCD1,
RCC1L, UBE2Q2P1, LCTL, ZSWIM9, TPMT, TOM1L2, NRCAM, SNRNP70, PIMREG, MEIS3, KIF4B, GNG12, PYGB, PSMD8, RAPGEF2, GTF2A2, GOLGA6L5P, PFKP, LOC100133039, SCARNA22, CUEDC1, SERAC1, CAMK1, PTGR1, ARL4A,
MIR4315-1, ABI1, UBR1, SUPT5H, EXOC7, PTPN23, WDR62, LRFN3, LYSET, MIR3661, HMGN3-AS1, SERPINB8, TBCD, MIR1915HG, SLC9A6, KIF26B, PRR5L, ARL16, STAG3L2, WDR1, UTRN, KCTD9, SLC7A11, LOC732360, SURF4,
TMCC2, OSBPL6, NT5DC2, DPF1, SLC4A7, ABCA1, TDG, EMC7, RBM12B-AS1, ZNF221, MEGF9, ARL2, NAPA, ANXA2, IGFBP7, FOXM1, CYB5R4, RAP2C, MECP2, GIPR, EXOC6, SYNM, SACS, LOC100128979, GDI1,
CHIC2, PELO, AKT2, IL17D, CHMP5, MGARP, ANKRD10, ZNF462, C9orf40, HSD17B14, RTL8A, JMJD6, CLTA, TPGS2, DDA1, MEGF8, ATG9A, SHKBP1, YME1L1, ATL1, CENPN, ACVR2A, POU6F1, MICAL2, MIR4737,
PPP4R1, CLSPN, SH3BP4, NR3C2, PLCE1, FBXL5, SLC25A14, PTER, MIR4315-2, KNL1, TEAD1, RAB4B, R3HCC1, SCAF1, MIR4469, PAF1, YWHAQ, EIF3IP1, ZNF155, RMDN3, ASB1, CIC, DOCK5, GPS1, MYPOP,
GOSR2, STARD9, SNX25, SVIL, NUMBL, LTBP4, DPP8, SESN3, FAM219A, VMP1, SETD2, SLC7A11-AS1, IDH3A, EXOSC9, RAB18, KIF11, MAPK6, HABP4, TCP11L1, MAP3K10, WDR44, ARIH2, SUGT1P3, UPP1, PLPP1,
ZNF205-AS1, PIANP, EOLA2, HTT, EID2B, KLC3, TMEM185A, AP2S1, OCIAD2, CDH4, COMMD1, FAM229B, LOC439994, SPC24, CNNM2, FKRP, CDC42EP3, MARK4, PSMC5, TMEM234, LOC731605, MIR636, HERC3, MTMR9LP, MFAP3L,
LOC646471, COL18A1, ITGAV, PSMD12, PGM2, RRAGC, CCDC157, SKA2, H3-5, RNF145, PLEKHG2, OGG1, AKIRIN2, NF2, GNB1, KCTD12, MSRA, CD99, VCAN, NEK6, COL4A2, SNX11, LOC646214, MFF, MCM8,
C19orf12, TBC1D9, MASTL, ADAM19, EGR2, IGF2R, BTBD9, PRDM10-DT, SEL1L3, SEPTIN4, BACE1-AS, MOB1A, CERS5, HAP1, APBB1, ARHGAP26, TRMT44, IDS, HOOK3, MAGI3, LOC729603, BICRA, NDUFAF3, EMD, CILK1,
NUDT16, SPECC1, ZACN, LRP2BP, LRP4-AS1, STEEP1, CENPI, DPY19L3, FMR1-AS1, CSNK1G1, SGSH, CSRP2, ATP6AP1, ACP2, SIRT7, KNSTRN, PCGF3, CDK5RAP2, SP2, CEP89, ABHD17A, KPNA2, HS6ST1, EXTL3, SEC14L1,
NFIC, UQCRFS1, AHI1, LIN54, BIRC5, SPHK2, LTBP3, LACTB, MAP7D1, HCFC2, SIPA1L3, ARFRP1, SNX18, ARHGAP11A, TEX56P, AMMECR1, NAIF1, RPP38-DT, PGBD1, SERINC5, VPS18, BCL2L12, NMT1, SV2A, OAZ2,
ATP6V1B2, PGPEP1, SMIM12, LOC100093631, FERMT2, SNORD84, SLC26A11, NFX1, EIF2AK4, KIF13A, GALNT2, ATXN1, MAML2, DCTN1, EOLA1, RPL10, PEG10, WWC2, DAPK2, ITPR1, LOC100287944, PLCD1, GNPDA2, COLGALT2, LRP4,
APC, NRP2, RECK, NNT-AS1, HACD2, SERTAD1, ABCB6, FA2H, MIR3652, AASS, TCEAL1, GINM1, USP8, L3HYPDH, G6PD, LINC00933, HEATR5A, WDR45B, TGFBI, SLC46A3, GYS1, TMTC2, MBNL1-AS1, PSMD9, CUL4B,
FERRY3, RAB28, ADM, CBX8, PLXNB3, FNTB, PLCB1, IRF2BP1, H2AZ1, PDCL3, SYT11, UBE2K, FAM50A, PRPF18, FITM2, LIMCH1, LOC100130172, PLAAT3, GMPPB, LOC100507424, VDAC2, FAM3A, IL18BP, PHF20L1, TTLL7,
SAFB2, EPB41L2, SWAP70, ANKRD52, ITGA1, WASH7P, SZRD1, GOLGA7, MRPL42P5, RIPK1, PSMC1, SMG9, ACSL3, POLR1G, LIN37, SPRING1, MED12L, RAB35, MSH3, SGCB, UBE2J2, NCDN, SCD5, TCEAL9, ARPP19,
TMPPE, LRRC8C, THAP8, MINDY3, VCP, GPM6B, CREBL2, FUS, SERPINB6, GNB1L, KIF3C, LEPROTL1, BCL2L2, ARL3, HERC2P2, TMX1, TBC1D2B, PRX, METRNL, RPS10, EXOG, ZBTB32, TXNRD2, LOC145694, GSTM2,
IL10RB, ZFYVE19, TNIP2, TTC23, ATN1, LITATS1, MIR5047, TP53INP2, CSNK1D, SLC10A3, ADO, ULK1, TRIM3, LOC654841, TBCB, MYOF, TRDMT1, RNFT1, ANXA5, LOC100129034, COQ3, MIR2277, PANK4, FZD7, PGS1,
IFT25, GSTM1, PIN1, RELCH, SMAD5-AS1, RPS6KB1, PLAT, NDUFS6, EHD4, H3-3B, CLSTN1, CALM3, DISP1, SUN1, MMGT1, DNM3, LBH, SMC2, LRPAP1, JKAMP, MRPL18, CDK17, FEZ2, PPP1R37, RAPGEF1,
LRRC59, MEGF11, TMEM161B-DT, HMGN2, IER3, RTEL1, DND1, ZNF225, FER, PEPD, HERC2, APIP, OSGIN2, TUBA1C, TLK2, COG1, STON1-GTF2A1L, FBN1, TMPO-AS1, GFPT2, DIPK1A, SPRY2, ZNF234, FAAP24, WDR7,
LOC100288637, TBR1, LOC100294341, ZC3H4, SNX3, UST, EID2, TM2D2, ADGRA3, IRAK1BP1, SNORD62B, ARL17A, EFTUD2, THBS1, AFG2A, ARHGAP35, AP4E1, CTBP1-AS, PSRC1, ZNF576, DTWD2, DMAP1, RASD1, ATOSB, PLEKHA3,
TUBB, TTBK2, CASKIN2, LOC100131655, SDHAP1, GARRE1, VAMP1, ZDHHC21, TOGARAM2, ZNF230, ARR3, TMEM181, DSTYK, ZNF621, CDCA2

Low expression (612):
NF1, MCCC1, SETD6, FMO4, C4orf36, EEPD1, GDPD5, FAF1, BTG2, IER2, CDON, B4GALT6, EIF1B-AS1, PRKAR1B, EMILIN3, SLC29A3, SLCO4A1, SMIM45, RAB11FIP1, FAM89A, MRPL45, MYOM1, SRPK1, PGAP2, TMEM260,
LINC01588, PMEL, SLC4A1, CDIPTOSP, FLVCR2, POU2F1, LOC100507656, PRKCH, CLNS1A, C3orf49, SLC16A8, CDKN2C, PPFIA4, TCF20, FAM131A, ZBTB11, TENT5B, TOMM70, HILPDA, SEMA4D, USP2, SLC25A39, RRN3, RDM1, MATN1-AS1,
SLC39A10, TMEM139, NARS2, NTPCR, ZNF766, BMS1P20, C10orf95-AS1, ZFAS1, JAK3, THSD1, CLTRN, CCDC120, WFDC3, FAM227A, USP2-AS1, LOC283038, SIGIRR, GAREM1, ABHD14A-ACY1, ATP8A1, SBK1, SIAH2, LYRM1, MYH16, KAT2A,
GPR179, RUNDC1, NAPSA, LRGUK, FZD3, ZNF763, RPL23A, STARD10, NAE1, MELTF-AS1, CREG1, TFAP4, RSL1D1, TLCD1, ZNF74, DOC2A, ALKBH2, MARCKSL1, UCK2, KLHL12, ZNF473, MEN1, HAS3, HEATR4, C10orf95,
MATN1, SSC4D, MYO1D, BICRAL, ZNHIT2, FLJ21408, NSMCE1, MPZL3, ACY1, TRMT10C, MIR4680, MIR1244-1, ABCC5, SLC25A27, PRR5, TMEM254, ABLIM2, C1GALT1, NKD1, PTP4A3, LPIN3, FOXO6, CARMIL3, PFKFB1, ZNF12,
ANKEF1, FAM53A, RPS5, TMEM186, BEND3, DSG2, EEF1G, TRAPPC2, ALG8, PRR5-ARHGAP8, ANGEL1, TM9SF4, LOC729162, GSPT1, MCCD1, SMARCE1, FABP5, UFSP1, ABHD14B, POGLUT1, GRSF1, POLR1C, YBX2, ALDH9A1, POGK,
AIFM3, LOC100507501, NANOS1, BBS2, EPOP, NIT2, COG2, UNC5CL, KLHL35, STXBP2, ADNP, RBM8A, SPIN2A, RPL37, MYBPC2, VPS35, GEMIN8, SERPINF2, CYBA, AP1G2, CUTALP, PRR15L, GRIP1, RPL24, LOC100132240,
CISH, COQ8A, ANKH, RIOX1, CLMN, TES, EIF4A2, RETREG3, ST6GAL1, RPS3, CARNS1, ZMYND15, GGPS1, DAP3, GID4, BAIAP2L2, RAB11FIP4, MMRN2, PLEKHG4, DDIT4, FAM86C2P, ZNF440, RNF32, KAT8, SERP1,
CAMKK2, ECE2, NDUFA6-DT, BMP8A, LENG9, LOC389906, RSPH1, RHOU, CREB3L4, NMRAL1, SSH3, SLC27A5, MKNK2, LMF1, CHST15, WIPI2, SRCIN1, METTL1, FLJ41757, EBPL, PALS2, SFMBT1, EIF1AD, RAPGEF3, FLJ37035,
SNORA60, COL2A1, NKD2, HK2, EIF2A, LDHD, IQANK1, RPL19, MIR3658, CEACAM1, IMMP2L, DCAF17, RNF167, CATSPER2P1, TRIM27, FAU, FCHSD2, ATP11A, NR2C2AP, CDC42EP2, MELTF, DEF6, UNC119, PCMTD2, RPL23,
EGLN1, RPL35A, DNAH14, ZNF639, POLR3E, ZFP62, TMEM219, ZNHIT3, CYB5D1, NAAA, HPS4, FAM241B, FAM131B, USP43, AK4, ATP6V1E2, TMEM39A, TXLNG, SINHCAF, RUNDC3A, TSPAN7, ZNF20, SLC25A36, ISG20L2, TFB2M,
TMEM51, MRPS18B, LOC728743, FAM185A, KNOP1, TMEM79, RIOK1, PUS7, TOP1P1, LOC339666, LOC145783, PDCD4, OTUB2, LINC01061, MYH10, NEO1, BMP8B, VASH1, RASA4CP, URB2, LOC401068, SLC16A5, ADAR, TMEM258, PPFIBP2,
PPA1, JMJD8, ATG9B, ACTR3C, HDHD3, YDJC, USP21, VEGFA, CSTF1, NOS3, MEI1, SELENOH, SMPDL3B, PIGV, RAB17, TOB2, MIOS, NIPAL1, MGAT3, ZNF627, LOC338667, N4BP3, POLR2H, KIF21B, UBE2D4,
LOC100506257, RIOX2, C21orf91, ZNF714, COG5, TPK1, FBXO7, MOB3B, LINC00663, LRPPRC, MPZL1, GHDC, NPIPB11, KIAA0040, PAIP2B, ZNF485, HOOK1, LOC100506472, SDHC, TMEM18, APRT, ARRB1, FIBP, DNAJC4, LBX2-AS1,
PFKFB2, ICOSLG, ADAM8, SH2D2A, PAAF1, UFC1, AHCY, DCST2, TOMM34, ZNF451, ZNF296, EPB41L4B, ZNF670, TXNRD3, RNF208, UXT, ZNF19, PNP, IRF2BP2, CEP68, RPL29, TMEM52, TERF2, CAPN3, GAS5,
SPATA17, DCAF8, EIF2S3, TOR1AIP2, ZNF562, SP1, VAMP8, NLE1, PLEK2, MAPKAPK3, PCP2, INTS13, GALNT6, RPL27, TRIM33, ZFP64, SMARCB1, ESCO1, KCNJ5-AS1, TARS2, C19orf48P, MTUS1, LASP1NB, FLAD1, SACK1H,
MSL1, RTN4R, XPOT, NSG1, GNRHR2, STOX1, ZNF616, PARN, RNF32-DT, FGF11, RUMY1, BGLAP, INTS5, PDE3B, TAS2R5, TUT1, C1orf116, SLC68A1, CFD, SPNS2, AKR7A3, CTU1, C1orf54, ZFP90, PIK3C2B,
LRP5, DNAH2, ZNF124, NOLC1, LY6E, THADA, COLEC11, TNS4, TKFC, ZBED5-AS1, SIAH1, TNFRSF11A, RUSC1-AS1, ZNF263, SCAMP5, RNF43, ADAMTS13, RHBDF2, EIF4B, CTSH, NECTIN1, KCNC4, CASP2, TM4SF1, ARHGAP44,
NDUFA3, POLR1B, KCNH2, SLC35E1, CCDC88C, NUP133, FAM86HP, DSP, PCDH1, MRPL11, BAIAP3, OGFRP1, NBR1, CD4, KMT5B, KARS1, KDM6A, USP27X, FBXO2, PAK2, PTPRH, C17orf100, PROX2, SETDB1, TTI1,
CHDH, ZNF202, NMB, TRIB1, OAF, NUFIP2, SRPRB, TMC8, RRP7BP, LYL1, ARHGEF16, KCNE2, GPBP1L1, MRPL21, SLMAP, RPS15A, NUDT14, MIA2, EEF2KMT, LARGE2, ETV3L, GRN, MAP2K3, PPARGC1B, VRK3,
BCL2L11, ROR1, TLCD4, BANF1, NYNRIN, SPATA2, SPINT2, GCNT1, KIF16B, BATF2, ANXA3, C1orf198, C6orf132, HSD11B2, BCOR, CATSPERH, BID, EYS, SELENOM, MIR106B, GNL3, TMEM254-AS1, ATXN10, PAPOLG, DYNC2I1,
DENND6B, KLHL31, ZNF740, PEX5, SLC5A10, SNHG15, CWC25, TRIM54, SDAD1, MSL3B, GYG1, CIRSR, QPRT, TMEM185B, SERHL, SLC41A3, POLR2J4, FAM174B, UMPS, EARS2, SLC7A6OS, UBAC2, DUS4L, GLB1L2, GREB1L,
ZRANB3, BACE2, ZNF552, ZSCAN32, MYLIP, SIRPA, PTPRM, LINC02901, AGMAT, SPCS1, KALRN, POLDIP3, PCAT6, OSGEP, UPK2, RMP64, TMEM68, TRNP1, FAHD2B, ATXN7L3B, EHD1, SLC50A1, WDR59, ZNF385C, IFT46,
AMER1, RC3H1, GTPBP10, GOSR1, SETD9, CFAP68, RGS14, PTEN, SLC12A7, PXYLP1, FGD3, SIRT5, SNHG17, DNAJC7, PEF1, CNTD1, TMEM141, RPS6KA1, IL4R, SLC35A2, LBX2, NKAPD1, TMEM216, STK35, MRPL48,
GRB7, MGA, CASK, GALNT12, LDLRAD3, LCA5L, HOXB7, CNOT8, VDR, LOC100506071, PTPN3, PPP2R5A
